# SH3KBP1

Organism: Homo sapiens
Source: Harmonizome dataset Pathway Commons Protein-Protein Interactions
Set type: interacting protein
Association: protein-protein associations from low-throughput or high-throughput protein-protein interaction data
Measurement: association by data aggregation

SH3-domain kinase binding protein 1. This gene encodes an adapter protein that contains three N-terminal Src homology domains, a proline rich region and a C-terminal coiled-coil domain. The encoded protein facilitates protein-protein interactions and has been implicated in numerous cellular processes including apoptosis, cytoskeletal rearrangement, cell adhesion and in the regulation of clathrin-dependent endocytosis. Alternate splicing results in multiple transcript variants.[provided by RefSeq, May 2010] (NCBI Entrez Gene Database, 30011)

Genes (242):
ABI2, ABL1, ACTC1, ACTR10, ACTR1A, ACTR1B, ANAPC4, ANAPC5, ANAPC7, ANLN, ARAP1, ARAP3, ARHGAP17, ARHGAP27, ARHGEF1, ASAP1, ASAP2, ATAD3A, ATP5F1A, ATXN2, BCAR1, BIRC2, BLNK, BMPR1B, BTK,
CAPZA1, CAPZA2, CARMIL1, CASKIN2, CBL, CBLB, CD19, CD2, CD2AP, CD79A, CD79B, CDC16, CDC23, CDC27, CDK16, CIZ1, CKAP4, CLINT1, CLTC, CLYBL, CNOT1, CNOT12, CRK, CSNK1A1, CTNNB1,
CTSB, CYGB, DAB1, DAB2, DAG1, DAPP1, DCTN1, DCTN3, DCTN4, DCTN6, DDN, DDX17, DDX28, DNM1, DNM2, DNMT1, EGF, EGFR, ELAVL1, EPN1, EPS15, EPS15L1, ERC1, FAP, FBXO25,
FGR, FYN, GAS2L1, GRB2, GTSE1, HCK, HGF, HGS, HIP1R, HNRNPC, HNRNPK, HRAS, IGHD, IGHM, IGKC, IGKV1-5, IGKV4-1, IGLC1, IGLC2, IGLC3, IGLC6, INPP5D, INPPL1, IRF2BP1, IRF2BP2,
ITPR1, ITPR2, ITPR3, ITSN1, ITSN2, KATNA1, KATNB1, KCTD10, KCTD3, KHDRBS1, KIF23, KIT, KLF13, LCK, LEMD2, LIMCH1, LMNA, LOX, LYN, MAP3K4, MAP4, MAP7, MAP7D3, MAP9, MCM5,
MET, MICAL3, MICALL1, MIDEAS, MVB12A, NCK1, NEDD4, NHSL3, NPHS1, NPHS2, PABPC1, PABPC4, PAK1, PAK2, PALMD, PDCD6, PDCD6IP, PDGFRB, PHACTR4, PHLDB1, PHLDB2, PIK3AP1, PIK3CA, PIK3CD, PIK3R1,
PKP3, PLCG1, PLCG2, PLEKHA5, PLEKHO2, POM121, PPFIBP1, PRC1, PRPSAP2, PRRC2A, PSIP1, PSRC1, PTK2, PTK2B, RAB5A, RAB7A, RACGAP1, RAF1, RAPH1, RASAL2, RNF34, RPA1, RPS6KA4, RTKN2, SACK1G,
SAMD1, SEPTIN10, SEPTIN11, SEPTIN2, SEPTIN6, SEPTIN7, SEPTIN8, SEPTIN9, SERPINH1, SH3BP2, SH3D19, SH3GL1, SH3GL2, SH3GL3, SH3GLB1, SH3GLB2, SH3PXD2B, SHC1, SHCBP1, SHKBP1, SLAIN2, SNX18, SOS1, SPRY1, SPRY2,
SQSTM1, SRC, SRGAP1, SRRM1, SRRM2, SRSF7, STAM, STAM2, STAP1, SUMO1, SUMO2, SUMO3, SYDE1, SYK, SYNJ1, SYNJ2, SYNPO, TAF6, TJP2, TNFRSF1A, TRADD, TRAF1, TRAF2, TUBGCP2, TUBGCP3,
TUBGCP4, UBA52, UBB, UBC, VPS37B, WASHC2A, WASHC2C, WASHC4, WASHC5, WASL, WIPF1, WIPF2, WTAP, YWHAE, YWHAH, ZFP36, ZNF219

Link: http://www.ncbi.nlm.nih.gov/gene/30011
